astrocytoma
Homo sapiens, Harmonizome dataset GWASdb SNP-Disease Associations

A glial tumor of the brain or spinal cord showing astrocytic differentiation. It includes the following clinicopathological entities: pilocytic astrocytoma, diffuse astrocytoma, anaplastic astrocytoma, pleomorphic xanthoastrocytoma, subependymal giant cell astrocytoma, and glioblastoma.. Neoplasms of the brain and spinal cord derived from glial cells which vary from histologically benign forms to highly anaplastic and malignant tumors. Fibrillary astrocytomas are the most common type and may be classified in order of increasing malignancy (grades I through IV). In the first two decades of life, astrocytomas tend to originate in the cerebellar hemispheres; in adults, they most frequently arise in the cerebrum and frequently undergo malignant transformation (MeSH).|Neoplasms of the brain and spinal cord derived from glial cells which vary from histologically benign forms to highly anaplastic and malignant tumors. Fibrillary astrocytomas are the most common type and may be classified in order of increasing malignancy (grades I through IV). In the first two decades of life, astrocytomas tend to originate in the cerebellar hemispheres; in adults, they most frequently arise in the cerebrum and frequently undergo malignant transformation. (From Devita et al., Cancer: Principles and Practice of Oncology, 5th ed, pp2013-7; Holland et al., Cancer Medicine, 3d ed, p1082) (Experimental Factor Ontology, EFO_0000272)

Link: http://jjwanglab.org/gwasdb/gwasdb2/gwasdb2/go_trait/DOID:3069
Set type: disease
Association: gene-disease associations by manual GWAS curation
Measurement: genetic association by data aggregation from genome-wide association and other genetic association studies

Genes (66):
- MGMT (O-6-methylguanine-DNA methyltransferase)
- APBA2 (amyloid beta precursor protein binding family A member 2)
- USP10 (ubiquitin specific peptidase 10)
- KAT2B (lysine acetyltransferase 2B)
- LINC00189 (long independently transcribed non-coding RNA 189)
- DCC (DCC netrin 1 receptor)
- ABCC1 (ATP binding cassette subfamily C member 1 (ABCC1 blood group))
- FARP1 (FERM, ARH/RhoGEF and pleckstrin domain protein 1)
- CACNA1C (calcium voltage-gated channel subunit alpha1 C)
- OGFRL1 (opioid growth factor receptor like 1)
- FRMD8 (FERM domain containing 8)
- PCSK6 (proprotein convertase subtilisin/kexin type 6)
- IQSEC3 (IQ motif and Sec7 domain ArfGEF 3)
- ITPR2 (inositol 1,4,5-trisphosphate receptor type 2)
- MAN1B1 (mannosidase alpha class 1B member 1)
- SHROOM3 (shroom family member 3)
- LOC146513
- ZMYND15 (zinc finger MYND-type containing 15)
- TTYH1 (tweety family member 1)
- LOC100507195
- BTNL2 (butyrophilin like 2)
- ALKBH6 (alkB homolog 6, nucleotide demethylase)
- DOCK1 (dedicator of cytokinesis 1)
- CLIP3 (CAP-Gly domain containing linker protein 3)
- SRGAP1 (SLIT-ROBO Rho GTPase activating protein 1)
- SCARB1 (scavenger receptor class B member 1)
- PTPRO (protein tyrosine phosphatase receptor type O)
- PAQR5 (progestin and adipoQ receptor family member 5)
- GPA33 (glycoprotein A33)
- ADARB2 (adenosine deaminase RNA specific B2 (inactive))
- AIFM2 (AIF family member 2, ferroptosis suppressor)
- SP100 (SP100 nuclear body protein)
- GTSF1 (gametocyte specific factor 1)
- RNF168 (ring finger protein 168)
- FAM13A (family with sequence similarity 13 member A)
- DPH6 (diphthamine biosynthesis 6)
- MRPL23 (mitochondrial ribosomal protein L23)
- FOXP1 (forkhead box P1)
- ARHGEF10 (Rho guanine nucleotide exchange factor 10)
- PPA2 (inorganic pyrophosphatase 2)
- DLG2 (discs large MAGUK scaffold protein 2)
- PRKN (parkin RBR E3 ubiquitin protein ligase)
- GNAI1 (G protein subunit alpha i1)
- NUDT3 (nudix hydrolase 3)
- PITPNM3 (PITPNM family member 3)
- DOCK5 (dedicator of cytokinesis 5)
- CDH23 (cadherin related 23)
- DGKI (diacylglycerol kinase iota)
- TMEM222 (transmembrane protein 222)
- CEP128 (centrosomal protein 128)
- DAB1 (DAB adaptor protein 1)
- PKHD1 (PKHD1 ciliary IPT domain containing fibrocystin/polyductin)
- GABRB1 (gamma-aminobutyric acid type A receptor subunit beta1)
- AADACL3 (arylacetamide deacetylase like 3)
- ARID1A (AT-rich interaction domain 1A)
- INSC (INSC spindle orientation adaptor protein)
- LOXHD1 (lipoxygenase homology PLAT domains 1)
- MARCHF1 (membrane associated ring-CH-type finger 1)
- MTHFR (methylenetetrahydrofolate reductase)
- SLIT3 (slit guidance ligand 3)
- MROH2A (maestro heat like repeat family member 2A)
- RAI1 (retinoic acid induced 1)
- MTUS1 (microtubule associated scaffold protein 1)
- ADGRB3 (adhesion G protein-coupled receptor B3)
- SASH1 (SAM and SH3 domain containing 1)
- ONECUT2 (one cut homeobox 2)
